substrateinduced
Homo sapiens, Harmonizome dataset GeneRIF Biological Term Annotations

Set type: biological term
Association: gene-biological term associations from literature-supported statements describing functions of genes
Measurement: association by literature curation

Genes (7):
- DUSP10 (dual specificity phosphatase 10)
- SLC17A5 (solute carrier family 17 member 5)
- DIO2 (iodothyronine deiodinase 2)
- DHODH (dihydroorotate dehydrogenase (quinone))
- CYP46A1 (cytochrome P450 family 46 subfamily A member 1)
- SLC16A1 (solute carrier family 16 member 1)
- GLUL (glutamate-ammonia ligase)
